Set: Golgi localization (GO:0051645)
Species: Danio rerio
Database: FishEnrichr library GO Biological Process GeneRIF Predicted zscore
Set type: genes predicted for the term from their co-expression with genes already linked to it

Genes (87):
- adgra2 (adhesion G protein-coupled receptor A2)
- cyp26b1 (cytochrome P450 family 26 subfamily B member 1)
- mafba (MAF bZIP transcription factor Ba)
- pdlim5a (PDZ and LIM domain 5a)
- prkar1aa (protein kinase, cAMP-dependent, regulatory, type I, alpha (tissue specific extinguisher 1) a)
- sox9a (SRY-box transcription factor 9a)
- yap1 (Yes1 associated transcriptional regulator)
- tnfrsf1a (tumor necrosis factor receptor superfamily, member 1a)
- tbx2b (T-box transcription factor 2b)
- serpine1 (serpin peptidase inhibitor, clade E (nexin, plasminogen activator inhibitor type 1), member 1)
- mmp15a (matrix metallopeptidase 15a)
- boc (BOC cell adhesion associated, oncogene regulated)
- col1a1b (collagen, type I, alpha 1b)
- zeb1b (zinc finger E-box binding homeobox 1b)
- macf1a (microtubule actin crosslinking factor 1a)
- inppl1b (inositol polyphosphate phosphatase-like 1b)
- srgap2 (SLIT-ROBO Rho GTPase activating protein 2)
- kitlga (kit ligand a)
- krt8 (keratin 8)
- ccdc80 (coiled-coil domain containing 80)
- pappa2 (pappalysin 2)
- wls (Wnt ligand secretion mediator)
- smad1 (SMAD family member 1)
- svep1 (sushi, von Willebrand factor type A, EGF and pentraxin domain containing 1)
- pdgfrb (platelet-derived growth factor receptor, beta polypeptide)
- tet1 (tet methylcytosine dioxygenase 1)
- fzd2 (frizzled class receptor 2)
- meis1b (Meis homeobox 1 b)
- tgfb1a (transforming growth factor, beta 1a)
- itgb1a (integrin subunit beta 1a)
- dusp6 (dual specificity phosphatase 6)
- runx1 (RUNX family transcription factor 1)
- gna12a (G protein subunit alpha 12a)
- sparc (secreted protein, acidic, cysteine-rich (osteonectin))
- slit3 (slit homolog 3 (Drosophila))
- cavin1b (caveolae associated protein 1b)
- kdm6ba (lysine demethylase 6Ba)
- sdc2 (syndecan 2)
- tgfb3 (transforming growth factor, beta 3)
- clu (clusterin)
- piezo1 (piezo type mechanosensitive ion channel component 1 (Er blood group))
- akt2 (AKT serine/threonine kinase 2)
- col18a1a (collagen type XVIII alpha 1 chain a)
- cemip2 (cell migration inducing hyaluronidase 2)
- pard6gb (par-6 family cell polarity regulator gamma b)
- vgll4b (vestigial-like family member 4b)
- serpinh1b (serpin peptidase inhibitor, clade H (heat shock protein 47), member 1b)
- fn1a (fibronectin 1a)
- hapln1a (hyaluronan and proteoglycan link protein 1a)
- hspg2 (heparan sulfate proteoglycan 2)
- efemp2a (EGF-like fibulin extracellular matrix protein 2a)
- ctsk (cathepsin K)
- cdh2 (cadherin 2, type 1, N-cadherin (neuronal))
- dpt (dermatopontin)
- cdon (cell adhesion associated, oncogene regulated)
- csrp1a (cysteine and glycine rich protein 1a)
- myo1cb (myosin Ic, paralog b)
- met (MET proto-oncogene, receptor tyrosine kinase)
- rab11a (RAB11a, member RAS oncogene family)
- prdm5 (PR domain containing 5)
- loxl3b (lysyl oxidase like 3b)
- plxnb2a.1 (plexin b2a, tandem duplicate 1)
- mmp15b (matrix metallopeptidase 15b)
- igf2b (insulin like growth factor 2b)
- lbx2 (ladybird homeobox 2)
- col12a1a (collagen, type XII, alpha 1a)
- quob (quattro b)
- myh10 (myosin, heavy chain 10, non-muscle)
- plod1a (procollagen-lysine, 2-oxoglutarate 5-dioxygenase 1a)
- egfra (epidermal growth factor receptor a (erythroblastic leukemia viral (v-erb-b) oncogene homolog, avian))
- ltbp3 (latent transforming growth factor beta binding protein 3)
- mmp14b (matrix metallopeptidase 14b (membrane-inserted))
- nes (nestin)
- lum (lumican)
- col12a1b (collagen, type XII, alpha 1b)
- ahr2 (aryl hydrocarbon receptor 2)
- mmp14a (matrix metallopeptidase 14a (membrane-inserted))
- il6st (interleukin 6 cytokine family signal transduce)
- col1a1a (collagen, type I, alpha 1a)
- fn1b (fibronectin 1b)
- rock2a (rho-associated, coiled-coil containing protein kinase 2a)
- mmp2 (matrix metallopeptidase 2)
- cav1 (caveolin 1)
- pdgfra (platelet-derived growth factor receptor, alpha polypeptide)
- creb3l2 (cAMP responsive element binding protein 3 like 2)
- erbb2 (erb-b2 receptor tyrosine kinase 2)
- scube3 (signal peptide, CUB domain, EGF-like 3)
